# tRNA aminoacylation for mitochondrial protein translation

Organism: Bos taurus
Source: Gene Ontology annotations
Aspect: biological process
Evidence codes: IEA electronic annotation

The synthesis of aminoacyl tRNA by the formation of an ester bond between the 3'-hydroxyl group of the most 3' adenosine of the tRNA, to be used in ribosome-mediated polypeptide synthesis in a mitochondrion.

Genes annotated directly (1):
- EARS2 (glutamyl-tRNA synthetase 2, mitochondrial): involved in, IEA

Further genes annotated to more specific terms (5):
AARS2, DARS2, SARS2, WARS2, YARS2

Identifier: GO:0070127
Parent terms: is a mitochondrial RNA metabolic process; is a tRNA aminoacylation for protein translation; part of mitochondrial translation
Child terms with annotated genes: mitochondrial alanyl-tRNA aminoacylation (1); mitochondrial asparaginyl-tRNA aminoacylation (1); mitochondrial seryl-tRNA aminoacylation (1); mitochondrial tryptophanyl-tRNA aminoacylation (1); mitochondrial tyrosyl-tRNA aminoacylation (1)
